Disease: generalized epilepsy with febrile seizures plus 9
Species: Xenopus tropicalis
Database: Alliance of Genome Resources disease annotations
Description: A generalized epilepsy with febrile seizures plus that has material basis in heterozygous mutation in STX1B on chromosome 16p11.2.
Identifier: DOID:0111301
Synonyms: GEFS+9; GEFS+, type 9; GEFSP9; generalised epilepsy with febrile seizures plus 9; generalised epilepsy with febrile seizures plus type 9; generalized epilepsy with febrile seizures plus, type 9
Parent terms: is a generalized epilepsy with febrile seizures plus
Evidence codes: IEA electronic annotation

Associated genes (1):
- stx1b (syntaxin 1B): implicated via orthology, IEA based on STX1B (Hsa)
